# adenylate cyclase-inhibiting dopamine receptor signaling pathway

Organism: Gallus gallus
Source: Gene Ontology annotations
Aspect: biological process
Evidence codes: IBA biological aspect of ancestor; IEA electronic annotation

An adenylate cyclase-inhibiting G protein-coupled receptor signaling pathway initiated by dopamine binding to its receptor, and ending with the regulation of a downstream cellular process.

Genes annotated directly (4):
- DRD2 (dopamine receptor D2): involved in, IEA; IBA
- DRD3 (dopamine receptor D3): involved in, IEA
- DRD4 (dopamine receptor D4): involved in, IEA
- GNAI1 (G protein subunit alpha i1): involved in, IEA

Identifier: GO:0007195
Synonyms: dopamine receptor, adenylate cyclase inhibiting pathway; dopamine receptor, adenylyl cyclase inhibiting pathway; inhibition of adenylate cyclase activity by dopamine receptor signalling pathway
Parent terms: is a adenylate cyclase-inhibiting G protein-coupled receptor signaling pathway; is a G protein-coupled dopamine receptor signaling pathway
